Organism: Homo sapiens
Source: miEAA, NPInter mature

microRNAs (13):
hsa-miR-655-3p, hsa-miR-4296, hsa-miR-505-3p, hsa-miR-369-3p, hsa-miR-4287, hsa-miR-421, hsa-miR-342-3p, hsa-miR-485-3p, hsa-miR-1248, hsa-miR-202-3p, hsa-miR-10b-3p, hsa-miR-10a-3p, hsa-miR-744-3p

microRNA set: IFT172
